# muscle cell of abdominal 3 ventral acute muscle 3

Organism: Drosophila melanogaster
Source: FlyBase phenotype annotations (phenotypic class, or the anatomical structure affected)

Any muscle cell (FBbt:00005074) that is part of some abdominal 3 ventral acute muscle 3 (FBbt:00058552).

Genes whose perturbation gives this phenotype (4):
- ap (apterous): ap<P44> PMID:1524829
- Dr (Drop): Dr<Δ68> PMID:9486795
- LanA (Laminin A): LanA<9-32> (embryonic stage) PMID:7781902
- numb (numb): numb<1> PMID:9428422

Identifier: FBbt:00000736
Synonyms: A3 VA3 cell
Parent terms: is a muscle cell of ventral acute muscle 3; is a abdominal 3 ventral acute muscle cell; part of abdominal 3 ventral acute muscle 3
